ferrous iron binding (GO:0008198)
Danio rerio, FishEnrichr library GO Molecular Function 2018

Set type: genes annotated to a Gene Ontology molecular function

Genes (19):
- acp5a (acid phosphatase 5, tartrate resistant a)
- acp5b (acid phosphatase 5, tartrate resistant b)
- alkbh1 (alkB homolog 1, histone H2A dioxygenase)
- alkbh2 (alkB homolog 2, alpha-ketoglutarate dependent dioxygenase)
- bco1 (beta-carotene oxygenase 1)
- dnajc24 (DnaJ heat shock protein family (Hsp40) member C24)
- fth1a (ferritin heavy chain 1a)
- fth1b (ferritin heavy chain 1b)
- fthl27 (ferritin, heavy polypeptide-like 27)
- fthl28 (ferritin, heavy polypeptide-like 28)
- fthl30 (ferritin, heavy polypeptide-like 30)
- fthl31 (ferritin, heavy polypeptide-like 31)
- fxn (frataxin)
- guca1ab.1 (guanylate cyclase activator 1Ab.1)
- haao (3-hydroxyanthranilate 3,4-dioxygenase)
- iscub (iron-sulfur cluster assembly enzyme b)
- LOC558816 (ferritin, middle subunit-like)
- zgc:172145 (zgc:172145)
- zgc:56095 (zgc:56095)
